# positive regulation of cardiac muscle cell differentiation

Organism: Drosophila melanogaster
Source: Gene Ontology annotations
Aspect: biological process
Evidence codes: IMP mutant phenotype

Any process that activates or increases the frequency, rate or extent of cardiac muscle cell differentiation.

Genes annotated directly (1):
- mir-1 (mir-1 stem loop): involved in, IMP PMID:16357195

Identifier: GO:2000727
Synonyms: positive regulation of cardiomyocyte differentiation
Parent terms: is a positive regulation of striated muscle cell differentiation; is a positive regulation of cardiocyte differentiation; is a regulation of cardiac muscle cell differentiation
Regulates: positively regulates cardiac muscle cell differentiation
